Organism: Rattus norvegicus
Source: Gene Ontology annotations
Aspect: biological process
Evidence codes: IBA biological aspect of ancestor; ISO sequence orthology

Genes annotated directly (2):
- Bicdl1 (BICD family like cargo adaptor 1): involved in, ISO
- Bicdl2 (BICD family like cargo adaptor 2): involved in, IBA

GO term: Golgi to secretory granule transport
The directed movement of proteins from the Golgi to a secretory granule. The secretory granule is a membrane-bounded particle, usually protein, formed in the granular endoplasmic reticulum and the Golgi complex.
Identifier: GO:0055107
Parent terms: is a intracellular transport
